Set: single-organism cellular process
Species: Homo sapiens
Database: Harmonizome dataset GO Biological Process Annotations
Description: Any process that is carried out at the cellular level, occurring within a single organism. (Gene Ontology, GO_0044763)
Link: http://amigo.geneontology.org/amigo/term/GO:0044763
Set type: biological process
Association: gene-biological process associations from curated gene annotations
Measurement: association by literature curation

Genes (2166):
A2M, A3GALT2, A4GALT, A4GNT, AAAS, AACS, AADAT, AAMP, AARS1, AARS2, AASDH, AASDHPPT, AASS, AATF, ABAT, ABCA1, ABCA10, ABCA12, ABCA13, ABCA2, ABCA3, ABCA4, ABCA5, ABCA6, ABCA7,
ABCA8, ABCA9, ABCB1, ABCB10, ABCB11, ABCB4, ABCB5, ABCB6, ABCB7, ABCB8, ABCB9, ABCC1, ABCC10, ABCC11, ABCC12, ABCC2, ABCC3, ABCC4, ABCC5, ABCC6, ABCC8, ABCC9, ABCD1, ABCD2, ABCD3,
ABCD4, ABCG1, ABCG2, ABCG4, ABCG5, ABCG8, ABHD10, ABHD12, ABHD3, ABHD5, ABHD6, ABI1, ABI2, ABI3, ABI3BP, ABL1, ABL2, ABLIM1, ABLIM2, ABLIM3, ABO, ABR, ABT1, ACAA1, ACAA2,
ACACA, ACACB, ACAD11, ACAD8, ACADL, ACADM, ACADS, ACADSB, ACADVL, ACAT1, ACBD5, ACD, ACE, ACE2, ACER1, ACER2, ACER3, ACHE, ACIN1, ACKR2, ACKR3, ACLY, ACMSD, ACO1, ACO2,
ACOT1, ACOT11, ACOT12, ACOT2, ACOT4, ACOT7, ACOT8, ACOX1, ACOX2, ACOX3, ACOXL, ACP3, ACP5, ACP6, ACR, ACSBG1, ACSBG2, ACSF2, ACSF3, ACSL1, ACSL3, ACSL4, ACSL5, ACSL6, ACSM1,
ACSM2A, ACSM2B, ACSM3, ACSM4, ACSM5, ACSM6, ACSS1, ACSS2, ACTA1, ACTA2, ACTB, ACTC1, ACTG1, ACTL6A, ACTL8, ACTN1, ACTN2, ACTN3, ACTN4, ACTR10, ACTR1A, ACTR2, ACTR3, ACTR3B, ACTR3C,
ACTR5, ACTR8, ACVR1, ACVR1B, ACVR1C, ACVR2A, ACVR2B, ACVRL1, ACY1, ADA, ADA2, ADAD1, ADAM10, ADAM12, ADAM15, ADAM17, ADAM18, ADAM2, ADAM20, ADAM21, ADAM22, ADAM30, ADAM8, ADAM9, ADAMTS12,
ADAMTS13, ADAMTS14, ADAMTS2, ADAMTS20, ADAMTS3, ADAMTS4, ADAMTS5, ADAMTS7, ADAMTS8, ADAMTSL1, ADAMTSL4, ADAR, ADCY1, ADCY10, ADCY2, ADCY3, ADCY4, ADCY5, ADCY6, ADCY7, ADCY8, ADCY9, ADCYAP1, ADCYAP1R1, ADD1,
ADD2, ADGRA2, ADGRB1, ADGRE2, ADGRE5, ADGRF5, ADGRG1, ADGRV1, ADH4, ADH5, ADH7, ADHFE1, ADI1, ADIG, ADIPOQ, ADIPOR1, ADIPOR2, ADIRF, ADK, ADM, ADNP2, ADORA1, ADORA2A, ADORA2B, ADORA3,
ADPGK, ADRA1A, ADRA1B, ADRA1D, ADRA2A, ADRA2B, ADRA2C, ADRB1, ADRB2, ADRB3, ADSL, ADSS1, ADSS2, AFF4, AFG3L2, AFMID, AFP, AGAP2, AGER, AGFG1, AGGF1, AGK, AGL, AGMAT, AGMO,
AGO1, AGO2, AGO3, AGO4, AGPAT1, AGPAT2, AGPAT3, AGPAT4, AGPAT5, AGPS, AGR2, AGRN, AGT, AGTPBP1, AGTR1, AGTR2, AGXT, AGXT2, AHCTF1, AHCY, AHCYL1, AHCYL2, AHI1, AHNAK2, AHR,
AICDA, AIF1, AIFM1, AIFM3, AIM2, AIMP1, AIMP2, AJUBA, AK1, AK2, AK3, AK5, AK6, AK7, AK8, AK9, AKAP17A, AKAP3, AKAP4, AKAP5, AKAP8, AKAP9, AKIP1, AKR1A1, AKR1B1,
AKR1B10, AKR1C1, AKR1C2, AKR1C3, AKR1C4, AKR1D1, AKR7A2, AKR7A3, AKT1, AKT1S1, AKT2, AKTIP, ALAD, ALAS1, ALAS2, ALB, ALCAM, ALDH18A1, ALDH1A1, ALDH1A2, ALDH1A3, ALDH1L1, ALDH1L2, ALDH2, ALDH3A1,
ALDH3A2, ALDH3B1, ALDH4A1, ALDH5A1, ALDH6A1, ALDH7A1, ALDH8A1, ALDH9A1, ALDOA, ALDOB, ALDOC, ALG1, ALG10, ALG10B, ALG11, ALG12, ALG13, ALG14, ALG1L1P, ALG2, ALG3, ALG5, ALG6, ALG8, ALG9,
ALK, ALKBH1, ALKBH2, ALKBH3, ALKBH4, ALKBH5, ALKBH7, ALMS1, ALOX12, ALOX12B, ALOX15, ALOX15B, ALOX5, ALOX5AP, ALOXE3, ALPL, ALS2, ALX1, ALYREF, AMACR, AMBP, AMBRA1, AMD1, AMDHD1, AMDHD2,
AMELX, AMER1, AMFR, AMH, AMHR2, AMIGO1, AMN, AMOT, AMOTL1, AMPD1, AMPD2, AMPD3, AMPH, AMT, ANAPC1, ANAPC10, ANAPC11, ANAPC13, ANAPC15, ANAPC16, ANAPC2, ANAPC4, ANAPC5, ANAPC7, ANG,
ANGPT1, ANGPT2, ANGPT4, ANGPTL3, ANGPTL4, ANGPTL6, ANGPTL8, ANK1, ANK2, ANK3, ANKFY1, ANKH, ANKLE2, ANKRD1, ANKRD13C, ANKRD2, ANKRD33, ANKS1A, ANLN, ANO1, ANO10, ANO2, ANO3, ANO4, ANO5,
ANO6, ANO7, ANO8, ANO9, ANOS1, ANPEP, ANTXR1, ANXA1, ANXA11, ANXA13, ANXA2, ANXA3, ANXA4, ANXA6, ANXA7, ANXA9, AOC1, AOC3, AOPEP, AOX1, AP1AR, AP1M2, AP2A1, AP2A2, AP2B1,
AP2M1, AP2S1, AP3B1, AP3B2, AP3D1, AP3M1, AP3M2, AP3S1, AP3S2, AP5S1, AP5Z1, APAF1, APBA1, APBA2, APBA3, APBB1, APBB1IP, APBB2, APC, APCDD1, APEX1, APEX2, APH1A, APH1B, API5,
APIP, APLF, APLP1, APLP2, APOA1, APOA2, APOA5, APOB, APOBEC1, APOBEC2, APOBEC3C, APOBEC3F, APOBEC3G, APOBEC3H, APOBR, APOC1, APOC2, APOC3, APOD, APOE, APOF, APOH, APOL1, APOLD1, APOM,
APP, APPL1, APPL2, APRT, APTX, AQP1, AQP10, AQP11, AQP2, AQP3, AQP4, AQP5, AQP6, AQP7, AQP8, AQP9, AR, ARAP1, ARC, AREG, AREL1, ARF1, ARF3, ARF4, ARF6,
ARFGAP3, ARFGEF1, ARFGEF2, ARFIP2, ARFRP1, ARG1, ARG2, ARHGAP10, ARHGAP21, ARHGAP22, ARHGAP24, ARHGAP26, ARHGAP35, ARHGAP39, ARHGAP44, ARHGAP5, ARHGAP6, ARHGDIA, ARHGDIB, ARHGEF10, ARHGEF11, ARHGEF12, ARHGEF16, ARHGEF17, ARHGEF18,
ARHGEF2, ARHGEF26, ARHGEF28, ARHGEF5, ARHGEF6, ARHGEF7, ARHGEF9, ARID1A, ARID2, ARID4A, ARID4B, ARID5A, ARID5B, ARIH2, ARL1, ARL11, ARL13B, ARL2, ARL2BP, ARL3, ARL4A, ARL4D, ARL6, ARL6IP1, ARL8A,
ARL8B, ARMC6, ARNT, ARPC1A, ARPC1B, ARPC2, ARPC3, ARPC5, ARPC5L, ARPP19, ARRB1, ARRB2, ARSA, ARSB, ARSD, ARSF, ARSG, ARSH, ARSI, ARSJ, ARSK, ARSL, ART1, ART3, ART4,
ART5, ARTN, ARV1, ARX, AS3MT, ASAH1, ASAH2, ASAP1, ASAP3, ASB2, ASCL1, ASCL2, ASF1A, ASF1B, ASGR1, ASH1L, ASH2L, ASIC1, ASIC2, ASIC3, ASIC4, ASIC5, ASIP, ASL, ASNS,
ASNSD1, ASPA, ASPDH, ASPG, ASPM, ASRGL1, ASS1, ASTE1, ASTN1, ASXL1, ASZ1, ATAD1, ATAD3A, ATAT1, ATCAY, ATF1, ATF2, ATF3, ATF4, ATF5, ATG10, ATG12, ATG14, ATG2A, ATG2B,
ATG3, ATG4A, ATG4B, ATG4C, ATG4D, ATG5, ATG7, ATG9A, ATIC, ATL1, ATM, ATN1, ATOH1, ATOH7, ATOH8, ATOX1, ATP10A, ATP10B, ATP10D, ATP11A, ATP11B, ATP11C, ATP12A, ATP13A4, ATP1A1,
ATP1A2, ATP1A3, ATP1A4, ATP1B1, ATP1B2, ATP1B3, ATP2A1, ATP2A2, ATP2A3, ATP2B1, ATP2B2, ATP2B3, ATP2B4, ATP2C1, ATP2C2, ATP4A, ATP4B, ATP5F1A, ATP5F1B, ATP5F1C, ATP5F1D, ATP5F1E, ATP5IF1, ATP5MC1, ATP5MC2,
ATP5MC3, ATP5ME, ATP5MF, ATP5MG, ATP5MGL, ATP5PB, ATP5PD, ATP5PF, ATP5PO, ATP6AP1, ATP6AP1L, ATP6V0A1, ATP6V0A2, ATP6V0A4, ATP6V0B, ATP6V0C, ATP6V0D1, ATP6V0D2, ATP6V0E1, ATP6V0E2, ATP6V1A, ATP6V1B1, ATP6V1B2, ATP6V1C1, ATP6V1C2,
ATP6V1D, ATP6V1E1, ATP6V1E2, ATP6V1F, ATP6V1G1, ATP6V1G2, ATP6V1G3, ATP6V1H, ATP7A, ATP7B, ATP8A1, ATP8A2, ATP8B1, ATP8B2, ATP8B3, ATP8B4, ATP9A, ATP9B, ATR, ATRAID, ATRIP, ATRN, ATRX, ATXN10, ATXN1L,
ATXN2, ATXN3, ATXN3L, ATXN7, ATXN7L3, AUH, AUNIP, AURKA, AURKAIP1, AURKB, AURKC, AVEN, AVIL, AVL9, AVP, AVPI1, AVPR1A, AVPR1B, AVPR2, AWAT2, AXIN1, AXIN2, AXL, AZGP1, AZI2,
AZIN2, AZU1, B2M, B3GALNT1, B3GALNT2, B3GALT1, B3GALT2, B3GALT4, B3GALT5, B3GALT6, B3GAT1, B3GAT2, B3GAT3, B3GLCT, B3GNT1, B3GNT2, B3GNT3, B3GNT4, B3GNT5, B3GNT6, B3GNT7, B3GNT8, B3GNT9, B4GALNT1, B4GALNT2,
B4GALT1, B4GALT2, B4GALT3, B4GALT4, B4GALT5, B4GALT6, B4GALT7, B9D1, B9D2, BAAT, BABAM1, BABAM2, BACH1, BAD, BAG1, BAG4, BAG5, BAG6, BAHD1, BAIAP2, BAIAP2L1, BAIAP2L2, BAIAP3, BAK1, BAMBI,
BANF1, BANK1, BANP, BAP1, BARD1, BARHL1, BARHL2, BARX1, BARX2, BASP1, BATF, BATF2, BATF3, BAX, BAZ1B, BAZ2A, BBC3, BBIP1, BBOF1, BBOX1, BBS1, BBS10, BBS12, BBS2, BBS4,
BBS5, BBS7, BBS9, BCAN, BCAP29, BCAP31, BCAR1, BCAT1, BCAT2, BCCIP, BCHE, BCKDHA, BCKDHB, BCKDK, BCL10, BCL11A, BCL11B, BCL2, BCL2L1, BCL2L11, BCL2L13, BCL2L14, BCL2L15, BCL2L2, BCL3,
BCL6, BCL7C, BCL9, BCL9L, BCLAF1, BCO1, BCO2, BCOR, BCR, BDH1, BDH2, BDKRB1, BDKRB2, BDNF, BECN1, BEST1, BEST2, BEST3, BEST4, BET1, BEX1, BEX2, BFAR, BFSP1, BFSP2,
BGLAP, BGN, BHLHA15, BHLHE22, BHLHE41, BHMT, BHMT2, BICD1, BICD2, BICDL1, BID, BIK, BIN1, BIN2, BIN3, BIRC2, BIRC3, BIRC5, BIRC6, BIRC7, BIRC8, BLCAP, BLID, BLK, BLM,
BLNK, BLOC1S1, BLOC1S2, BLOC1S3, BLOC1S4, BLOC1S5, BLOC1S6, BLVRA, BLVRB, BLZF1, BMAL1, BMF, BMP1, BMP10, BMP15, BMP2, BMP3, BMP4, BMP5, BMP6, BMP7, BMP8A, BMP8B, BMPER, BMPR1A,
BMPR1B, BMPR2, BMX, BNIP1, BNIP2, BNIP3, BNIP3L, BNIPL, BOC, BOD1, BOD1L2, BOK, BOLL, BORA, BPGM, BPHL, BPNT1, BRAF, BRAP, BRCA1, BRCA2, BRCC3, BRD1, BRD4, BRD7,
BRD8, BRDT, BRINP1, BRINP2, BRINP3, BRIP1, BRK1, BRMS1, BRMS1L, BRPF1, BRPF3, BRSK1, BRSK2, BSCL2, BSG, BSN, BSND, BSPH1, BST2, BTBD3, BTD, BTG1, BTG2, BTG4, BTK,
BTN3A1, BTN3A2, BTRC, BUB1, BUB1B, BUB3, BYSL, BZW2, C10orf90, C15orf62, C1D, C1GALT1, C1GALT1C1, C1QA, C1QBP, C1QTNF1, C1QTNF3, C2CD3, C2CD4A, C2CD4B, C2CD5, C3, C3AR1, C3orf38, C5,
C5AR1, C6orf120, C6orf15, C7, CA1, CA12, CA13, CA2, CA3, CA4, CA5A, CA5B, CA6, CA7, CA8, CA9, CAAP1, CAB39, CAB39L, CABLES1, CABLES2, CABP4, CABYR, CACFD1, CACNA1A,
CACNA1B, CACNA1C, CACNA1D, CACNA1E, CACNA1F, CACNA1G, CACNA1H, CACNA1I, CACNA1S, CACNA2D1, CACNA2D2, CACNA2D3, CACNA2D4, CACNB1, CACNB2, CACNB3, CACNB4, CACNG1, CACNG2, CACNG3, CACNG4, CACNG5, CACNG6, CACNG7, CACNG8,
CACUL1, CACYBP, CAD, CADM1, CADM2, CADM3, CADPS, CADPS2, CALB1, CALB2, CALCA, CALCB, CALCR, CALCRL, CALD1, CALHM1, CALHM2, CALHM3, CALR, CALR3, CALU, CAMK1, CAMK2A, CAMK2B, CAMK2D,
CAMK2G, CAMK4, CAMKK1, CAMKK2, CAMSAP1, CAMSAP2, CAMSAP3, CAND1, CANX, CAP1, CAP2, CAPG, CAPN1, CAPN10, CAPN2, CAPN3, CAPN6, CAPNS1, CAPZA1, CAPZA2, CAPZA3, CAPZB, CARD11, CARD14, CARD6,
CARM1, CARNS1, CARS1, CARS2, CARTPT, CASK, CASP1, CASP10, CASP12, CASP14, CASP2, CASP3, CASP4, CASP5, CASP6, CASP7, CASP8, CASP8AP2, CASP9, CASQ1, CASQ2, CASR, CASS4, CAT, CATIP,
CATSPER1, CATSPER2, CATSPER3, CATSPER4, CATSPERB, CATSPERD, CATSPERG, CAV1, CAV2, CAV3, CBFA2T2, CBFA2T3, CBFB, CBLB, CBLN1, CBLN4, CBR1, CBR3, CBR4, CBX2, CBX8, CBY1, CC2D2A, CCAR1, CCAR2,
CCDC124, CCDC126, CCDC13, CCDC22, CCDC28B, CCDC39, CCDC40, CCDC47, CCDC66, CCDC78, CCDC8, CCDC80, CCDC85B, CCDC87, CCDC88A, CCHCR1, CCIN, CCK, CCKAR, CCKBR, CCL1, CCL11, CCL13, CCL14, CCL15,
CCL16, CCL17, CCL18, CCL19, CCL2, CCL20, CCL21, CCL22, CCL23, CCL24, CCL25, CCL26, CCL27, CCL28, CCL3, CCL5, CCL7, CCL8, CCM2, CCN1, CCN2, CCNA1, CCNA2, CCNB1, CCNB1IP1,
CCNB2, CCNB3, CCND1, CCND2, CCND3, CCNDBP1, CCNE1, CCNE2, CCNF, CCNG1, CCNG2, CCNH, CCNK, CCNO, CCNT1, CCNT2, CCNY, CCP110, CCPG1, CCR1, CCR10, CCR2, CCR3, CCR4, CCR5,
CCR6, CCR7, CCR8, CCR9, CCS, CCSER2, CCT2, CCT3, CCT4, CCT5, CCT6A, CCT7, CCT8, CCT8L2, CD109, CD14, CD151, CD177, CD180, CD1C, CD2, CD209, CD226, CD24, CD244,
CD248, CD276, CD28, CD2AP, CD320, CD33, CD34, CD36, CD38, CD3D, CD3E, CD3G, CD4, CD40, CD40LG, CD44, CD47, CD48, CD5, CD52, CD55, CD58, CD59, CD5L, CD63,
CD7, CD70, CD72, CD74, CD79A, CD80, CD81, CD84, CD86, CD8A, CD8B, CD9, CD93, CDA, CDC123, CDC14A, CDC14B, CDC16, CDC20, CDC23, CDC25A, CDC25B, CDC25C, CDC26, CDC27,
CDC34, CDC42, CDC42BPA, CDC42BPB, CDC42BPG, CDC42EP1, CDC42EP2, CDC42EP3, CDC42EP4, CDC42EP5, CDC45, CDC5L, CDC6, CDC7, CDC73, CDCA2, CDCA3, CDCA5, CDCA7, CDCA8, CDH1, CDH10, CDH11, CDH12, CDH13,
CDH15, CDH17, CDH18, CDH2, CDH23, CDH24, CDH3, CDH4, CDH5, CDH6, CDH7, CDH8, CDH9, CDIP1, CDIPT, CDK1, CDK11A, CDK11B, CDK14, CDK16, CDK2, CDK20, CDK2AP1, CDK3, CDK4,
CDK5, CDK5R1, CDK5R2, CDK5RAP2, CDK5RAP3, CDK6, CDK7, CDK9, CDKL3, CDKL5, CDKN1A, CDKN1B, CDKN1C, CDKN2A, CDKN2B, CDKN2C, CDKN2D, CDKN3, CDO1, CDON, CDS1, CDS2, CDSN, CDT1, CDX2,
CDYL, CEACAM1, CEACAM6, CEACAM8, CEBPA, CEBPB, CEBPE, CEBPG, CECR2, CELF1, CELF3, CELF4, CELSR1, CELSR2, CELSR3, CEND1, CENPA, CENPC, CENPE, CENPF, CENPH, CENPI, CENPK, CENPL, CENPM,
CENPN, CENPO, CENPP, CENPQ, CENPT, CENPU, CENPV, CENPW, CEP120, CEP126, CEP131, CEP135, CEP152, CEP162, CEP164, CEP250, CEP290, CEP350, CEP41, CEP55, CEP57, CEP57L1, CEP63, CEP70, CEP72,
CEP76, CEP78, CEP83, CEP89, CEP97, CEPT1, CER1, CERCAM, CERK, CERS1, CERS2, CERS3, CERS4, CERS5, CERS6, CERT1, CES1, CETN1, CETN2, CETN3, CETP, CFAP126, CFAP20, CFAP221, CFAP263,
CFAP410, CFAP46, CFAP74, CFD, CFL1, CFL2, CFLAR, CFP, CFTR, CGA, CGN, CGREF1, CGRRF1, CH25H, CHAC1, CHAF1A, CHAF1B, CHAMP1, CHAT, CHCHD1, CHCHD10, CHCHD3, CHCHD4, CHCHD5, CHCHD6,
CHD1L, CHD2, CHD3, CHD4, CHD5, CHD7, CHD9, CHDH, CHEK1, CHEK2, CHERP, CHFR, CHGA, CHI3L1, CHIA, CHKA, CHKB, CHL1, CHM, CHMP1A, CHMP1B, CHMP2A, CHMP2B, CHMP4A, CHMP4B,
CHMP4C, CHMP5, CHMP6, CHMP7, CHN1, CHP1, CHPF, CHPF2, CHPT1, CHRD, CHRDL1, CHRDL2, CHRFAM7A, CHRM1, CHRM2, CHRM3, CHRM4, CHRM5, CHRNA1, CHRNA10, CHRNA2, CHRNA3, CHRNA4, CHRNA5, CHRNA6,
CHRNA9, CHRNB1, CHRNB2, CHRNB3, CHRNB4, CHRND, CHRNE, CHRNG, CHST1, CHST11, CHST12, CHST13, CHST14, CHST15, CHST2, CHST3, CHST4, CHST5, CHST6, CHST7, CHST9, CHSY1, CHSY3, CHTF18, CHUK,
CIAO1, CIAPIN1, CIB1, CIDEA, CIDEB, CIDEC, CINP, CISD2, CIT, CITED1, CITED2, CKAP2, CKAP5, CKB, CKLF, CKM, CKMT2, CKS1B, CKS2, CLASP1, CLASP2, CLC, CLCA1, CLCA2, CLCA4,
CLCC1, CLCF1, CLCN1, CLCN2, CLCN3, CLCN4, CLCN5, CLCN6, CLCN7, CLCNKA, CLCNKB, CLDN1, CLDN11, CLDN12, CLDN14, CLDN15, CLDN16, CLDN17, CLDN18, CLDN19, CLDN20, CLDN22, CLDN23, CLDN3, CLDN6,
CLDN9, CLEC1B, CLEC4F, CLEC4M, CLEC5A, CLEC7A, CLGN, CLIC1, CLIC2, CLIC3, CLIC4, CLIC5, CLIC6, CLIP1, CLIP3, CLMN, CLN3, CLN5, CLN6, CLN8, CLNS1A, CLOCK, CLPS, CLPTM1, CLPTM1L,
CLRN1, CLSPN, CLSTN3, CLTA, CLTC, CLTCL1, CLU, CLUH, CLUL1, CMA1, CMAS, CMPK1, CMPK2, CMTM7, CNDP2, CNEP1R1, CNGA1, CNGA2, CNGA3, CNGA4, CNGB1, CNGB3, CNIH2, CNIH3, CNN1,
CNN2, CNN3, CNOT1, CNOT10, CNOT11, CNOT2, CNOT3, CNOT6, CNOT6L, CNOT7, CNOT8, CNP, CNR1, CNTF, CNTLN, CNTN1, CNTN2, CNTN4, CNTN6, CNTNAP1, CNTNAP2, CNTNAP3, CNTRL, CNTROB, COA6,
COASY, COBL, COG2, COG3, COG7, COL10A1, COL11A1, COL11A2, COL12A1, COL13A1, COL14A1, COL15A1, COL16A1, COL17A1, COL18A1, COL19A1, COL1A1, COL1A2, COL20A1, COL21A1, COL22A1, COL23A1, COL24A1, COL25A1, COL26A1,
COL27A1, COL28A1, COL2A1, COL3A1, COL4A1, COL4A2, COL4A3, COL4A4, COL4A5, COL4A6, COL5A1, COL5A2, COL5A3, COL6A1, COL6A2, COL6A3, COL6A5, COL6A6, COL7A1, COL8A1, COL8A2, COL9A1, COL9A2, COL9A3, COLEC12,
COLGALT1, COLGALT2, COLQ, COMP, COMT, COPG1, COPRS, COPS2, COPS5, COQ2, COQ3, COQ4, COQ5, COQ6, COQ7, COQ8A, COQ9, CORO1A, CORO1B, CORO1C, CORO2A, CORO2B, CORO6, CORT, COX10,
COX11, COX15, COX18, COX19, COX4I1, COX4I2, COX5A, COX5B, COX6A1, COX6A2, COX6B1, COX6B2, COX6C, COX7A1, COX7A2, COX7A2L, COX7B, COX7B2, COX7C, COX8A, COX8C, CP, CPA4, CPAP, CPB2,
CPE, CPEB1, CPEB4, CPLX1, CPLX2, CPLX3, CPLX4, CPNE6, CPOX, CPS1, CPT1A, CPT1B, CPT1C, CPT2, CR2, CRABP2, CRADD, CRAT, CRB1, CRB2, CRB3, CREB1, CREB3L2, CREB5, CREBBP,
CREBL2, CREM, CRH, CRHBP, CRHR1, CRIP3, CRIPT, CRISP1, CRISPLD2, CRK, CRKL, CRLF3, CRLS1, CRMP1, CROCC, CROT, CRTAC1, CRTAM, CRTAP, CRTC2, CRTC3, CRY1, CRY2, CRYAB, CRYGB,
CRYGD, CRYL1, CRYZL1, CS, CSAD, CSE1L, CSF1, CSF1R, CSF2, CSF3, CSF3R, CSGALNACT1, CSGALNACT2, CSK, CSNK1A1, CSNK1A1L, CSNK1D, CSNK1G2, CSNK2A1, CSNK2A2, CSNK2B, CSPG4, CSPG5, CSRNP1, CSRNP2,
CSRNP3, CSRP2, CSRP3, CST3, CSTA, CTBP1, CTBP2, CTC1, CTCF, CTCFL, CTDNEP1, CTDP1, CTF1, CTH, CTHRC1, CTNNA1, CTNNA2, CTNNB1, CTNNBL1, CTNND1, CTNS, CTPS1, CTPS2, CTR9, CTRB2,
CTSA, CTSB, CTSC, CTSD, CTSG, CTSH, CTSK, CTSL, CTSS, CTSV, CTTN, CUBN, CUL1, CUL2, CUL3, CUL4A, CUL4B, CUL5, CUL7, CUL9, CUX1, CUZD1, CWH43, CX3CL1, CX3CR1,
CXADR, CXCL1, CXCL10, CXCL11, CXCL12, CXCL13, CXCL14, CXCL16, CXCL17, CXCL2, CXCL3, CXCL5, CXCL6, CXCL8, CXCL9, CXCR1, CXCR2, CXCR3, CXCR4, CXCR5, CXXC1, CYB561, CYB5A, CYB5R3, CYB5R4,
CYBA, CYBRD1, CYC1, CYCS, CYFIP1, CYFIP2, CYLC1, CYLC2, CYLD, CYP11A1, CYP11B1, CYP11B2, CYP17A1, CYP19A1, CYP1A1, CYP1A2, CYP1B1, CYP21A2, CYP24A1, CYP26A1, CYP26B1, CYP26C1, CYP27A1, CYP27B1, CYP2A13,
CYP2A6, CYP2A7, CYP2B6, CYP2C18, CYP2C19, CYP2C8, CYP2C9, CYP2D6, CYP2E1, CYP2F1, CYP2J2, CYP2R1, CYP2S1, CYP2U1, CYP2W1, CYP39A1, CYP3A4, CYP46A1, CYP4A11, CYP4F11, CYP4F12, CYP4F2, CYP4F22, CYP4F3, CYP4F8,
CYP4V2, CYP7A1, CYP7B1, CYP8B1, CYSLTR1, CYTH1, CYTH2, CYTH3, CYTL1, D2HGDH, DAAM1, DAAM2, DAB1, DAB2, DAB2IP, DACT1, DACT2, DAD1, DAG1, DAGLA, DAGLB, DALRD3, DAO, DAP, DAP3,
DAPK1, DAPK2, DAPK3, DAPL1, DARS1, DARS2, DAXX, DAZ1, DAZ2, DAZ3, DAZ4, DAZAP1, DAZL, DBF4, DBF4B, DBH, DBI, DBN1, DBNL, DBT, DBX1, DCAKD, DCC, DCDC2, DCHS1,
DCK, DCLK1, DCLRE1A, DCLRE1B, DCLRE1C, DCN, DCSTAMP, DCT, DCTD, DCTN1, DCTN2, DCTN3, DCTN6, DCTPP1, DCX, DCXR, DDAH1, DDAH2, DDB1, DDB2, DDC, DDIAS, DDIT3, DDIT4, DDO,
DDOST, DDR1, DDR2, DDT, DDX1, DDX11, DDX20, DDX21, DDX25, DDX3X, DDX4, DDX41, DDX5, DEAF1, DECR1, DECR2, DEDD2, DEGS1, DEGS2, DENND4C, DENR, DEPDC1B, DEPTOR, DERA, DERL3,
DES, DEUP1, DFFA, DFFB, DGAT1, DGAT2, DGKA, DGKB, DGKD, DMAC2L, DNAAF19, ECRG4, EMSY, EPOP, FAAP100, FAAP20, FAAP24, GPAT3, GPAT4, GRK2, GRK3, GSDME, IFT38, ILRUN, INTS13,
JAML, JHY, KASH5, KAT14, KNL1, KYAT1, KYAT3, LMTK1, LRMDA, MACIR, MAPDA, MCUB, MPIG6B, MT-CO1, MT-CO2, MT-CO3, MTRFR, NAXD, NAXE, ODAD2, ODAD3, PAXX, POPDC1, PPDPFL, RIOX1,
RLIG1, RTL10, SELENOH, SGF29, SPMIP6, SPOUT1, SVBP, TCIM, TERB1, TLE5, TMEM250, TMEM266, TSPOAP1, TWNK, VSIR, WHRN
